Organism: Homo sapiens
Source: Harmonizome dataset CCLE Cell Line Gene Mutation Profiles
Set type: cell line
Association: gene-cell line associations by mutation of gene in cell line
Measurement: gene mutation by hybrid capture sequencing

Genes (90):
ACACA, ADAM17, ADAM28, ADAMTS20, ADGRB1, ADGRG4, AKAP12, AKAP9, ALPK2, ATM, CDK11B, CEP43, CHD1, CIT, CLTCL1, CNTN1, CNTN6, COQ8A, DACH1, EDN1, EPHB2, EPS15, ETV1, FGFR3, FLI1,
FN1, FZD1, GRIA3, GUCY2C, HNF1A, HSP90B1, IL1A, ILK, INPP5D, ITGB1, ITPR2, KMT2C, KSR1, LRP2, MAML3, MAP2K6, MAP3K1, MAP3K14, MAPKAPK3, MAPKBP1, MAST4, MCM3AP, MDM2, MECOM, MGA,
MLH1, MSH3, MYB, MYO3B, NCAM1, NFATC1, NOTCH3, NPR1, NR1H2, NUP214, PAX3, PAXIP1, PDE4DIP, PIGU, PIK3C2G, PINK1, PRAG1, PREX2, PRKACA, PRKCA, PRKDC, PTEN, RAC1, RAPGEF2, RECQL4,
RUNX1T1, SIK1, STK25, STK31, TEX14, TLN1, TNK1, TNN, TNRC6B, TP53, TP63, TRPS1, TSC2, TTN, VEGFC

Set: 786O
Human renal cell adenocarcinoma cell line, established from a 58 years old caucasian male. (BRENDA Tissue and Enzyme Source Ontology, BTO_0003781)
